regulation of calcium ion transport into cytosol
Mus musculus, miEAA, miRPathDB GO Biological process mature

microRNAs (2):
- mmu-miR-16-5p
- mmu-miR-211-5p
